Sin3A
Drosophila melanogaster, ChIP-Atlas target genes

Method: ChIP-seq peaks within 1 kb of the transcription start site, averaged over public experiments; at most 1,000 genes are listed

Genes ranked by mean peak score (1000):
stx, ras, SkpA, Hmt4-20, conv, Sps1, dome, Ubqn, CG31122, CG10864, Dd, CG1486, Idh3a, CoRest, RYBP, CG13516, lectin-22C, Su(dx), cyst, Polr2H, CG11247, Ranbp21, Elys, smo, CG17078,
CkIIbeta, RpS5a, Chchd2, Pop2, CG6928, Mms19, Kat60, RpL37-1, msk, cue, Psa, Arp3, Taf7, EMC1, eas, hay, CG42536, CG42535, CG34001, mi, RabX1, slmb, CG5793, unc, CG15445,
CrebB, RasGAP1, Sym, Madm, Myo31DF, CG6094, Atx2, CG1965, CG1105, Cpsf6, Zdhhc8, BCL7-like, Mob2, CG7394, ebi, AP-2alpha, jigr1, cos, Dhx15, CG11403, SCCRO4, Pex23, GCS2beta, CG5131, CG43645,
CG43221, Fmr1, Tat, Shc, PolQ, CG12096, Bap60, BTBD9, Atg8a, Tango6, Nak, Galphai, Dpit47, Adf1, Spec2, RpL13A, Dph4, mib1, polo, CG5886, CG14545, CG9018, ACXD, Uev1A, Membrin,
Usp10, ssh, RpS10b, Nmnat, omd, flfl, Incenp, Br140, l(2)gd1, Reps, grsm, Spc25, TRAM, Brr2, CG10516, trr, mRpL16, px, CG11362, ncd, ca, l(3)73Ah, CG32163, OstDelta, CG14488,
mnb, CG6788, spoon, Usp16-45, rux, MCTS1, Cul1, CG12159, RpS20, CG17271, chb, CG12713, Kap3, CG34348, RpL32, CG7943, lilli, NTPase, Dpm3, osa, Pxt, Sac1, Psf1, CG32318, CG10383,
CG10338, Pp1-87B, NANS, Plc21C, r2d2, Herp, yem, icln, RhoGAP54D, Ctl2, CG9988, CG10011, CG5916, Mic26-27, eIF3c, CCHa1-R, ben, Su(var)3-3, Git, Elp2, Rcc1, CG6073, CG34130, Mettl2, Bgb,
LRR, CtsB, Coq9, CG30496, amrt, Tfb5, SelT, Rtnl1, CG31917, RhoU, Naxe, Mtch, Mkp, CG34140, Cdc23, CG31683, CG18858, Smg5, CheA56a, CG30122, Ance, woc, mbc, Nup98-96, CG8578,
ArgRS, RpL41, NaCP60E, CG31687, RpS28a, Mgat2, Axn, Ssdp, SmD2, CG7985, CG18048, CG5174, Ubc6, Lam, Hel25E, Zmynd8, Grip91, RpL3, Ptpa, CG9662, CG6693, CG15412, PolA1, CG3847, XNP,
RpL18A, MESR4, CG5116, CG42488, scaf6, Papst2, snf, Cdk7, rod, pygo, kibra, garz, CG8841, RhoGAP93B, GluProRS, AP-1sigma, Rab2, Mob4, Tpr2, smid, SMSr, brun, CG2614, l(2)34Fd, Rab14,
retm, frj, fra, Ire1, Mrm2, RanGAP, Hs2st, CG15118, CG15111, eIF4E1, VhaPPA1-1, Ugt316A1, Sfxn2, Epg5, mbt, Tm1, lawc, Trf2, bai, Ythdf, Girdin, MnM, rngo, Cdc50, Usp47,
Ilk, DnaJ-1, Trmt112, THADA, Hers, mus301, Setx, Ptp10D, CG10600, Pis, Hap40, Mnn1, Strip, Gtpx, mRpL47, Kdm3, CG8176, Pex10, CG12099, mus81, CG3704, SNF4Agamma, ERR, Atg18a, p24-2,
Unc-115b, CG32939, CG18542, nod, zpg, coro, Rexo5, Srp54k, Gen, mth, cold, Ptpmeg, Ipk2, Drat, Cyt-b5, tefu, Hsc70-4, fy, emb, l(3)04053, Slbp, Rpn2, CG7369, bocks, CG8312,
betaCOP, mys, fs(1)h, bic, CG17574, mbf1, Mipp1, tral, sti, l(3)05822, Vha55, Snx3, Dlc90F, eca, CG9444, Art4, eIF3e, Srp14, EloB, Vps36, Liprin-beta, Spred, Hacl, BEAF-32, lin-52,
CG15771, wapl, CG4497, smg, CG5087, scramb2, Sk2, sw, RpS14a, Dhdds, pds5, Mppe, Cyt-c-p, trbd, dmt, alph, CG31041, Ythdc1, CG12010, how, Usp32, Rab8, RpL24-like, Rbf, CG5276,
Tis11, pen-2, Ote, RpS26, MAN1, Chi, Snx27, spas, Miro, dup, SRPK, CG33116, Lap1, Agps, mxc, Larp7, Capr, ckn, aPKC, PolrMT, CG3548, CG14339, ATPsynF, PNPase, Gprk2,
Past1, Fen1, Dek, Spt20, Ubc10, CG5033, Son, Kap-alpha3, CG10375, CG10214, eIF3d1, GILT2, Sar1, pic, CG7966, RpL23A, glo, car, Grip84, COX5A, cert, RpS29, jvl, eff, TER94,
Su(z)12, Pfdn6, Grasp65, raskol, Ltn1, CG9300, usp, CG4313, Actn, qm, Srp19, CG14834, Med, CycG, mRpL11, Rab21, HtrA2, Coa7, l(1)G0020, CG1789, Rad60, EloA, Rpn9, Hmgcr, wkd,
bbc, CG12024, Xrcc2, RtGEF, Pgant7, La, PIG-M, NC2alpha, CG42381, CG42380, CG42379, CG3420, shtd, CG6299, CG6294, Rlb1, Ras85D, mRpL53, Tango5, Grip71, Faf2, CG33155, AGO1, CG31957, Mapmodulin,
CG14232, CG14230, mu2, RpL36, Mybbp1A, Cnb, tant, Jon65Ai, Xe7, Spt7, HBS1, CG15814, CG12025, Atg17, Usp15-31, Raf, tth, Tango2, Cbl, dpa, didum, ari-2, trio, Rga, CG9205,
Atu, CG3744, CG31381, CG11089, ND-ASHI, Fum1, Rab39, Pdp, ncm, Su(var)3-7, Ravus, Dci, wmd, levy, Parg, Nf-YB, Mnt, CG10462, oaf, ninaG, Slh, Nsun5, Sptz, CG42359, r,
pzg, Nemp, CG12974, neur, hyx, Usp5, BtbVII, E(var)3-9, CG11975, ssx, Prp8, CG14770, CG13177, Uba1, SmE, sordd1, CG34132, stck, Rint1, RhoGEF4, CG9801, Nasp, nsl1, c(3)G, Acyp2,
Tmem18, Ptip, DUBAI, CG2004, CG1785, CG8173, CG10555, CG5214, CG17734, Orai, mthl2, TM9SF3, klar, BORCS6, pr, neb, HDAC6, CG9114, CG10898, Syx6, CG9084, TAF1C-like, MESK2, ttv, Polr2J,
CG15141, Ino80, Aptx, Tango1, CG31635, mRpS14, Rab10, Naa15-16, Chchd3, CG32533, CG31441, CG17721, CG17068, Arfip, CG7156, 14-3-3epsilon, gro, LPCAT, wac, DIP2, mago, gfzf, Tmtc3, Sas-4, Rassf,
CenB1A, larp, CG14657, msps, bigmax, IKKbeta, Hmu, CG5013, Uch-L5, Jarid2, stwl, Larp4B, CG3919, elm, MED27, tank, cactin, Vang, Pp4-19C, Cpsf160, CG12194, Asx, Pif1B, Pif1A, CCT7,
cnn, Golgin97, Txl, CG10576, unk, Hr39, CG31626, kis, Rpp30, PAN3, CG32486, mrn, Ehbp1, CG12301, Sirt4, S6KL, CG6961, CG4119, Nph, Nlp, g, c12.2, c12.1, trx, RpS21,
CG6621, CG3104, CG2991, m-cup, esc, Det, Smug, CG8892, CG34126, fal, CG9175, CG6695, CG31125, nonC, Atx-1, pod1, C3G, Abl, RpS30, Cul5, Bicra, RpL30, Bre1, phtf, CG13901,
CG13887, cic, Stt3B, Mcm5, CG11839, Art1, alt, Su(H), LeuRS-m, Dhc64C, CIAPIN1, CG7655, MME1, CG31908, Helz, mRpL35, Mitofilin, CG3156, CG18273, mus304, Polr3D, CG8089, CG7544, temp, Srrm1,
Rab35, PhKgamma, G9a, CG3071, CG3038, Rca1, Dis3, Rrp5, CG5114, ball, His2Av, Tsp39D, bves, aux, Stt3A, CG31516, VhaAC45, Gnptab, RpL26, CG3902, Ubr3, RpS14b, Atg13, CG4707, CG42361,
CG42360, l(3)psg2, Rnp4F, Mcm3, inc, CG14795, nudE, ave, Rpn6, Rab30, Caper, CG6707, CG46387, Pvr, nanos, CG11779, Orp8, AdipoR, Paip2, Lnk, Slu7, Sin1, Ppcs, Pkc98E, CG17385,
CG12391, rumi, l(3)76BDm, asf1, Usp12-46, SmD1, RIOK2, Ptp69D, GlnRS, CG7029, eIF2Bepsilon, Ocrl, Prim1, CG7083, mRpL34, Srp54, Etl1, Dg, Cpsf5, CG4022, fl(2)d, JMJD6, Muted, CG7071, CG13339,
rept, mRpL21, AGO2, tea, dgo, Prosbeta5, CG1513, spag, Wdr24, IntS11, DnaJ-60, CG42568, MTPAP, snama, Socs16D, Alr, Fancm, CG10492, Rab26, Pc, mAcon1, CG8204, CG43346, CG43345, e(y)3,
anchor, Vps60, Rcd-1, ro, T48, pita, fand, CG6191, CG45088, eIF3a, CG1074, TppII, Nrk, ND-MWFE, CycA, Caf1-105, CG11777, beta-PheRS, Cdc5, CG30389, CG1233, Hsdl2, Act42A, SLIRP2, ND-51,
Mkk4, CG13994, TMEM216, Cks85A, Naus, Drak, pre-mod(mdg4)-Y, pre-mod(mdg4)-X, pre-mod(mdg4)-W, pre-mod(mdg4)-V, pre-mod(mdg4)-U, pre-mod(mdg4)-E, pre-mod(mdg4)-C, pre-mod(mdg4)-AE, pre-mod(mdg4)-AD, pre-mod(mdg4)-AB, eIF4A, chic, nesd, Taf13, FBXO11, rswl, Trc8, Prp19, Aldh-III,
pll, TfIIA-L, gry, fwd, Surf6, RpLP0, RhoGAP92B, CG7130, CG4612, ClpX, CG32276, CG14966, Brca2, sle, Sec61alpha, Daxx, Sirt2, CG4360, pad, SF2, Cdc6, Sans, SCCRO3, Hr96, EMC6,
gb, CG5815, CG3815, CG15892, CG15891, Lrr47, Fatp1, kra, SecS, Cp110, CG12576, RpL19, Doa, CG3776, CG33203, Exd2, CG5281, X11L, Flo2, Crtc, CG32590, Grx5, Unc50, CG8043, CG11755,
bsf, Ntf-2r, CG2017, plx, Rab23, Nelf-A, ND-B17.2, Hmt-1, CG3337, Arpc5, hop, dlg1, Tim8, dre4, CG2519, RpS13, CSN8, CG12991, Ankle2, CG17816, ArgRS-m, kuk, Keap1, Rab3GAP1, CG14352,
Mbs, Diap1, CG18011, psq, Tdg, RpL34b, Pur-alpha, CG8132, CG34117, barc, Aef1, Usp1, Vps45, Rac1, CG9393, Acat2, spict, RpL13, Dref, CG5776, sov, RpL7, Ripalpha, RpS25, CG4820,
Unc-76, Rho1, CG8414, CG16903, kdn, adp, CG5742, sky, CG43739, Mtl, CG9356, CG8135, CG5611, BBIP1, lute, Nmt, ND-75, Kpc1, CG42542, CG1632, Sfmbt, CG5439, CG43925, Taf1, RpL22,
Hgsnat, CG4041, CG14270, CG10803, GC1, CG12213, Su(var)2-10, rb, CHOp24, lig, CG17977, Nup50, CNBP, CG9849, Asap, Nuak, gudu, CG5149, mRpS21, Droj2, Cyfip, Fkbp39, sofe, jagn, Cpes
